Organism: Homo sapiens
Source: Enrichr library UK Biobank GWAS v1
Set type: genes mapped to variants associated with a trait
Resource: https://www.ukbiobank.ac.uk/tag/gwas/

Genes (77):
TSHZ2 RC3H1 SKAP1 PAFAH1B1 ECE1 CTBP2 MAPT CSF3 PRDX6 CSMD1 CABP1 MED13L PIK3C3 FANCL PPM1B LRRTM4 FAM135B TSLIG3A SYT10 SCAF11 LRRC37A2 GFRAL POU2F2 PHF21A RNASEL
RABGAP1L CES5A ANKRD45 RERE BBS4 NMUR2 EPOP LMO3 PEX2 AK5 SPPL2C LMO4 FTO ST18 EXD3 NRG1 DDI2 TRPM3 PLEKHM1 CACYBP PCDH9 ASB1 VIP KHDRBS3 ALG10B
TCF4 NRXN1 ARX CPNE8 LINGO1 PER3 HCRTR2 METTL4 CCSER1 R3HDM2 UTS2 AZIN1 CALN1 KIRREL3 CA10 GPR52 CAMKMT SACK1B TENT5A OR9I1 NCS1 DCDC2C ALG10 CBLN1 ATXN1
SEMA3F TTC8

Gene set: Ease of getting up in morning 1170
